abnormal circadian temperature homeostasis
Mus musculus (genes given as human orthologs), Harmonizome dataset MPO Gene-Phenotype Associations

any anomaly in the process in which an organism modulates its internal body temperature at different values with a regularity of approximately 24 hours (Mammalian Phenotype Ontology, MP_0011020)

Link: http://www.informatics.jax.org/searches/Phat.cgi?id=MP:0011020
Set type: phenotype
Association: gene-phenotype associations from phenotyping studies of knockout mice
Measurement: association by various assays depending on phenotype

Genes (10):
BSX CLOCK HCRT HRH3 LEPR MCHR1 OMA1 PER2 PPARG PROKR2
